# PMC3835321-pone.0080554.s002.docx-0-Online Supplemental Table S2 MAF And HWE By Level Of Native American Ancestry MAF

Organism: Homo sapiens
Source: Enrichr library Rummagene transcription factors
Set type: gene sets mined from supplementary tables of open-access papers
Resource: https://rummagene.com/

Genes (10):
GPX1, GPX2, GPX3, GPX4, SELENON, SELENOP, SELENOS, SELENOW, TXNRD1, TXNRD2

Study: PMC3835321
